Organism: Rattus norvegicus
Source: miEAA, GO Annotations indirect mature

microRNAs (1):
- rno-miR-290

microRNA set: ERBB signaling pathway (GO:0038127)
